Organism: Xenopus laevis
Source: Alliance of Genome Resources disease annotations
Evidence codes: IEA electronic annotation

Associated genes (2):
- tgfbi.S (transforming growth factor beta induced S homeolog): implicated via orthology, IEA based on TGFBI (Hsa)
- tgfbi.L (transforming growth factor beta induced L homeolog): implicated via orthology, IEA based on TGFBI (Hsa)

Disease: Reis-Bucklers corneal dystrophy
An epithelial-stromal TGFBI dystrophy that is characterized by recurrent erosions and irregular geographic opacification located in the cornea, proteinaceous deposits in the anterior stroma and subepithelium, and progressive early vision loss, and has material basis in heterozygous mutation of transforming growth factor beta-induced gene located in chromosome 5q31.1, which encodes keratoepithelin. Abnormalities lead to increased protein deposition and disruption especially of Bowman's membrane of the cornea.
Identifier: DOID:0060453
Synonyms: anterior limiting membrane dystrophy type I; CDB1; CDRB; corneal dystrophy of Bowman layer, type 1; corneal dystrophy of Bowman layer, type I; corneal dystrophy, Reis-Bucklers type
Parent terms: is a epithelial-stromal TGFBI dystrophy
